Organism: Homo sapiens
Source: Harmonizome dataset GeneRIF Biological Term Annotations
Set type: biological term
Association: gene-biological term associations from literature-supported statements describing functions of genes
Measurement: association by literature curation

Genes (490):
HLA-G TERC TSHR HFE TXNRD2 IFNL1 SHANK3 CYP2D6 FLT3 SMTN BRCA1 SERPINC1 LMO2 SLC49A4 OPRM1 ERBB4 SLC26A4 MCMBP LNPEP IL4R EGFR KIF2A BLVRA GC SERPINA7
TNFSF14 CR1L RYR3 THBD EXOSC10 CRY2 MKI67 MICA GAB2 RAD50 SCD MGAT1 NCOR1 CHEK2 BRCA2 LEP NKX3-1 SMARCB1 STH MAPK3 DNAJB1 SACK1H CASP8 CRLF2 IDH1
FGFR2 MASP2 IRF3 RPA1 THRA TFRC AXIN1 GH1 NOBOX WRN PARP1 GATA3 SLC17A8 MOG PDGFRA OGG1 INS MALRD1 FUT3 CDK8 FST ACSBG2 PRL MAPK1 HSPA1A
GPT TH VCP KIT M6PR TGM2 KLK1 ABCE1 TFR2 PER1 SRD5A1 MPG CAST APP FADS1 TLR3 SP7 NOS3 DGUOK USF1 SBDS PINK1 CFTR JAK2 IDO1
ERCC1 EFNB2 ELF1 ALDH1A1 NCF1 FADS2 GRN NID2 CD248 GBA2 COL7A1 CRH ABCC1 CNR2 SCGB2A2 MMP10 CCL2 PRKCQ PDGFB TP53AIP1 DFFB ST8SIA1 GCK CYP1A2 OCLN
CXCR4 EIF2AK2 MED15 HLA-B GLA PRKAR2B TSPO SERPINB5 APC S100A11 COMT ST14 DPYD CYP4F2 HIF1A COL4A3 NAT1 GNRH1 TNF CD44 IL6 TLR2 CDK18 IDH2 SFTPD
KPNA2 NEIL2 ELANE MDM2 HMOX1 PHACTR3 GGCT ATP5ME RTN4 LRRK2 CDKN2A MTR CDC73 LTF SNAI1 MIR143 PREP PROM1 ADIPOQ NBR1 AGTR2 ICOS SNW1 TNFSF13B PCDH19
KIF2C B2M SHH NAPSA SQSTM1 PACSIN3 PCNA IRS1 CAV1 APOBEC3G CASP6 CD47 SERPINA3 DNASE1 ACE CHRNA3 AURKB NRG1 APOE AQP4 BGLAP TNFSF11 TOP2A INHBA GAD2
DST POU3F4 MMP1 ATP5IF1 PROS1 THYN1 KLKB1 APOH FAS FPR2 CYP2E1 ALB PAH ATM MALT1 ADAMTS13 MUC16 FCGR2B HES5 PLG ITGB8 PTK2B IL17A TERT MSH2
JAZF1 NLRP3 TP53 HACD1 CBL GHR HSPB1 PDCD4 CCR5 AIRE ADAMTS19 COL1A1 CYP21A2 VDR MSLN SIRPA MBL2 CXCL1 GCG CGA STK11 PSEN1 MICB G6PC2 CAPN2
CDR2 PIP IRAK4 IGF1R NOS2 SMUG1 KCNH2 HLA-DRB1 NPPB CTNS DPYSL3 CSF2 RET NES CAMP CD63 HYAL1 SKI CFL1 XRCC1 IL10 IFNG SLC2A2 MMP2 LOXL1
DLL1 FLT1 SOCS1 CHRNB4 CASP4 CDKN1A PRPH2 ANKH ANKRD2 CADM1 INSR ABCC6 IFNA1 MAPT GCKR TPO FOXC1 EBAG9 INHA DLC1 STAT3 IGF1 CYP2A6 MLH1 AKAP10
THAP1 GKN1 LCN2 ENO2 TNFRSF8 SIRT1 RPA2 KDR FSHR NBN CTLA4 PON1 CAT LIG4 ERBB2 ACAN PDK2 FBN2 PROCR CLDN18 NOTCH3 NR0B2 ADAM12 SELENON VEGFA
MME FBXW7 SHBG PRLR PIGV CD22 CYP2C19 CKAP2 DRD4 MSRB3 GLP2R DSG3 PGF KRAS PTEN ABCB1 MTNR1B ERG C3 TNFRSF11A UNG EGF DPP4 CALB2 NPM1
TNFRSF11B POLQ PAPPA CAPN1 CDH1 IL1B CHIT1 KLRK1 ESR2 IL7 STAT1 ABCG2 PGR TGFBR1 KIR2DL4 PROC CD34 CD247 HES1 CSF3R F5 NAA10 ARSA POU5F1 NEIL1
GSK3A VKORC1 PRF1 CDK3 CEACAM5 FCN3 SNCA PRDX2 GORAB NDP GRIN3A NOTCH2 GDF5 KLF5 ANKRD1 SORL1 MYC GAPDH SRD5A2 RIGI TGFBR2 PPIL1 SCN1A CYP3A5 MIF
VCAN PTGS2 F2 SLC6A4 GPX1 MPO TDG TGFB1 MAGEC1 ANGPT2 SOD1 TRIM28 CFH ITGA2B RELA PTN ROR1 GSTP1 ATG7 AR CACNA2D4 MIR145 CASP3 MDM4 VHL
HSPE1 NCOR2 GJA1 EPAS1 INPPL1 GSK3B DPP6 H2AX PPARG SUZ12 ERCC4 IFNL2 VDAC3 CST3 BDNF SSTR2 CCND1 ABCF1 IGFBP3 BRAF ORAI1 CHGA PDCD1 ACTN4 RAC1
KRT5 ESR1 F3 PRKN SNRNP70 FCGR3A WT1 HMGA2 MUC1 GCH1 KPNB1 MECP2 AGO2 PAK2 PAX2 FOXO3 GDF15 MRE11 CRP TNNI3 GHRHR CLEC7A NOTCH1 TP53BP1 MCM7
HLA-F NPSR1 IGFBP4 CNTNAP2 SOX9 CPOX GPC3 GNRHR IL1A CHRNA5 ERO1A CCR2 COL3A1 ACP5 PTPN22

Gene list: limited
